neuropeptide Y receptor binding
Homo sapiens, Gene Ontology annotations

Binding to a neuropeptide Y receptor.

Identifier: GO:0031841
Synonyms: NPY receptor binding
Parent terms: is a neuropeptide receptor binding
Aspect: molecular function
Evidence codes: IBA biological aspect of ancestor; IEA electronic annotation

Genes annotated directly (4):
- NPY (neuropeptide Y): enables, IBA; IEA
- PPY (pancreatic polypeptide): enables, IBA
- PYY (peptide YY): enables, IBA
- PYY3 (peptide YY 3 (pseudogene)): enables, IBA
